polynucleotide 3'-phosphatase activity
Xenopus laevis, Gene Ontology annotations

Catalysis of the reaction: a 3'end (2'-deoxyribonucleotide 3'-phosphate)-DNA + H2O = a 3'-end 2'-deoxyribonucleotide-DNA + phosphate.

Identifier: GO:0046403
Parent terms: is a phosphatase activity
Aspect: molecular function
Evidence codes: IEA electronic annotation

Genes annotated directly (1):
- pnkp.S (polynucleotide kinase 3'-phosphatase S homeolog): enables, IEA
